Gene set: LINC02823
Species: Homo sapiens
Database: Enrichr library lncHUB lncRNA Co-Expression
Set type: genes whose expression correlates most with the named gene across public RNA-seq samples
Resource: https://amp.pharm.mssm.edu/lnchub/

Genes (100):
- LAMA4 (laminin subunit alpha 4)
- GSN (gelsolin)
- PDGFRB (platelet derived growth factor receptor beta)
- GPIHBP1 (glycosylphosphatidylinositol anchored high density lipoprotein binding protein 1)
- PIWIL3 (piwi like RNA-mediated gene silencing 3)
- RECK (reversion inducing cysteine rich protein with kazal motifs)
- FBLN2 (fibulin 2)
- RAB3IL1 (RAB3A interacting protein like 1)
- HSPA12B (heat shock protein family A (Hsp70) member 12B)
- CFAP44 (cilia and flagella associated protein 44)
- CMKLR1 (chemerin chemokine-like receptor 1)
- SVEP1 (sushi, von Willebrand factor type A, EGF and pentraxin domain containing 1)
- CD248 (CD248 molecule)
- ZNF557 (zinc finger protein 557)
- DPT (dermatopontin)
- COL15A1 (collagen type XV alpha 1 chain)
- EEF1AKMT3 (EEF1A lysine methyltransferase 3)
- EFCC1 (EF-hand and coiled-coil domain containing 1)
- ADAMTS2 (ADAM metallopeptidase with thrombospondin type 1 motif 2)
- ISLR (immunoglobulin superfamily containing leucine rich repeat)
- COLEC12 (collectin subfamily member 12)
- RCN3 (reticulocalbin 3)
- SRPX (sushi repeat containing protein X-linked)
- LPAR1 (lysophosphatidic acid receptor 1)
- GSC (goosecoid homeobox)
- TXLNB (taxilin beta)
- ARHGEF25 (Rho guanine nucleotide exchange factor 25)
- HIC1 (HIC ZBTB transcriptional repressor 1)
- COPZ2 (coat protein complex I subunit zeta 2)
- GPX8 (glutathione peroxidase 8 (putative))
- FSTL1 (follistatin like 1)
- C1QTNF2 (C1q and TNF related 2)
- HOXC5 (homeobox C5)
- COL6A1 (collagen type VI alpha 1 chain)
- COL5A1 (collagen type V alpha 1 chain)
- COL5A2 (collagen type V alpha 2 chain)
- PLAGL1 (PLAG1 like zinc finger 1)
- ST6GALNAC6 (ST6 N-acetylgalactosaminide alpha-2,6-sialyltransferase 6)
- PRND (prion like protein doppel)
- COL6A2 (collagen type VI alpha 2 chain)
- MMP23B (matrix metallopeptidase 23B)
- S1PR2 (sphingosine-1-phosphate receptor 2)
- COL6A3 (collagen type VI alpha 3 chain)
- MXRA8 (matrix remodeling associated 8)
- B4GALNT1 (beta-1,4-N-acetyl-galactosaminyltransferase 1)
- PTPA (protein phosphatase 2 phosphatase activator)
- PYGM (glycogen phosphorylase, muscle associated)
- KRR1 (KRR1 small subunit processome component)
- GPX7 (glutathione peroxidase 7)
- COL16A1 (collagen type XVI alpha 1 chain)
- FBN1 (fibrillin 1)
- DCN (decorin)
- LAMA2 (laminin subunit alpha 2)
- TADA2A (transcriptional adaptor 2A)
- BOC (BOC cell adhesion associated, oncogene regulated)
- JDP2 (Jun dimerization protein 2)
- CPZ (carboxypeptidase Z)
- FAM114A1 (family with sequence similarity 114 member A1)
- LOXL1 (lysyl oxidase like 1)
- OS9 (OS9 endoplasmic reticulum lectin)
- SCN7A (sodium voltage-gated channel alpha subunit 7)
- LUM (lumican)
- COL1A2 (collagen type I alpha 2 chain)
- MMP2 (matrix metallopeptidase 2)
- CALHM2 (calcium homeostasis modulator family member 2)
- ANGPTL1 (angiopoietin like 1)
- COL1A1 (collagen type I alpha 1 chain)
- LRRC17 (leucine rich repeat containing 17)
- COL3A1 (collagen type III alpha 1 chain)
- DYRK2 (dual specificity tyrosine phosphorylation regulated kinase 2)
- EBF1 (EBF transcription factor 1)
- TSHZ3 (teashirt zinc finger homeobox 3)
- SPARC (secreted protein acidic and cysteine rich)
- SLC26A10P (solute carrier family 26 member 10, pseudogene)
- RLIG1 (RNA 5'-phosphate and 3'-OH ligase 1)
- CIMAP1D (CIMAP1 family member D)
- CTDSP2 (CTD small phosphatase 2)
- CILP (cartilage intermediate layer protein)
- ARL1 (ARF like GTPase 1)
- SCARA5 (scavenger receptor class A member 5)
- PLAC9 (placenta associated 9)
- HOXC6 (homeobox C6)
- GLT8D2 (glycosyltransferase 8 domain containing 2)
- DPM2 (dolichyl-phosphate mannosyltransferase subunit 2, regulatory)
- BBS10 (Bardet-Biedl syndrome 10)
- MRC2 (mannose receptor C-type 2)
- PODN (podocan)
- OGN (osteoglycin)
- KERA (keratocan)
- GPR78 (G protein-coupled receptor 78)
- CRYBA1 (crystallin beta A1)
- MFAP4 (microfibril associated protein 4)
- GLIPR1L2 (GLIPR1 like 2)
- OLFML2B (olfactomedin like 2B)
- HTRA3 (HtrA serine peptidase 3)
- GLI1 (GLI family zinc finger 1)
- RTL3 (retrotransposon Gag like 3)
- LRP1 (LDL receptor related protein 1)
- SERPINH1 (serpin family H member 1)
- FKBP7 (FKBP prolyl isomerase 7)
